GO0010837 regulation of keratinocyte proliferation
Homo sapiens, miEAA, miRWalk GO mature

microRNAs (12):
hsa-miR-375-3p, hsa-miR-16-5p, hsa-miR-200a-3p, hsa-miR-17-5p, hsa-miR-128-3p, hsa-miR-183-5p, hsa-let-7b-5p, hsa-miR-32-5p, hsa-miR-630, hsa-miR-124-3p, hsa-miR-186-5p, hsa-miR-26b-5p
